Therapeutic Target Database, patented-recorded target

Drugs by highest clinical status
Patented: Disulfiram analog 1 (inhibitor); Selenium compound 2 (inhibitor); Disulfiram analog 2 (inhibitor); Selenium compound 1 (inhibitor); Selenium compound 3 (inhibitor); Heteroaryl-cyclopropylamine derivative 4 (inhibitor); PMID27019002-Compound-21b (inhibitor); Hydroxamate analog 1 (inhibitor); PMID27019002-Compound-21c (inhibitor); PMID25468267-Compound-46 (inhibitor); N-(2-phenylcyclopropyl) amino acid derivative 1 (inhibitor)

Function: Histone demethylase that specifically demethylates 'Lys-9' and 'Lys-36' residues of histone H3, thereby playing a central role in histone code. Does not demethylate histone H3 'Lys-4', H3 'Lys-27' nor H4 'Lys-20'. Demethylates trimethylated H3 'Lys-9' and H3 'Lys-36' residue, while it has no activity on mono- and dimethylated residues. Demethylation of Lys residue generates formaldehyde and succinate. Participates in transcriptional repression of ASCL2 and E2F-responsive promoters via the recruitment of histone deacetylases and NCOR1, respectively.
EC number: EC 1.14.11.-
Class: Paired donor oxygen oxidoreductase
Synonyms: KIAA0677; Jumonji domain-containing protein 2A; JmjC domain-containing histone demethylation protein 3A; JMJD2A; JMJD2; JHDM3A
Gene: KDM4A
Target: Lysine-specific demethylase 4A (KDM4A)
